# single guanine insertion binding

Organism: Homo sapiens
Source: Gene Ontology annotations
Aspect: molecular function
Evidence codes: IDA direct assay

Binding to a double-stranded DNA region containing a single guanine insertion or a deletion that results in an unpaired guanine.

Genes annotated directly (3):
- MSH2 (mutS homolog 2): contributes to, IDA PMID:8942985
- MSH3 (mutS homolog 3): contributes to, IDA PMID:8942985
- MSH6 (mutS homolog 6): contributes to, IDA PMID:8942985

Identifier: GO:0032142
Parent terms: is a single base insertion or deletion binding
